GO term: negative regulation of keratinocyte apoptotic process
Species: Homo sapiens
Database: Gene Ontology annotations
Description: Any process that stops, prevents or reduces the frequency, rate or extent of keratinocyte apoptotic process.
Identifier: GO:1902173
Synonyms: down regulation of keratinocyte apoptotic process; down-regulation of keratinocyte apoptotic process; downregulation of keratinocyte apoptotic process
Parent terms: is a regulation of keratinocyte apoptotic process; is a negative regulation of epithelial cell apoptotic process
Regulates: negatively regulates keratinocyte apoptotic process
Aspect: biological process
Evidence codes: IMP mutant phenotype

Genes annotated directly (1):
- SERPINB13 (serpin family B member 13): involved in, IMP PMID:12809493
